Organism: Homo sapiens
Source: Harmonizome dataset Pathway Commons Protein-Protein Interactions
Set type: interacting protein
Association: protein-protein associations from low-throughput or high-throughput protein-protein interaction data
Measurement: association by data aggregation

Genes (456):
FOXO3, BRCA2, MYC, CDK11A, LCK, MAGI2, CITED2, APOB, TLR4, PDZRN3, LEMD3, DVL1, HDAC2, CSNK1G2, BMPR2, DEDD, MEN1, PCK2, BMP1, GDNF, SRY, PPP2R2B, APMAP, HEY1, USP15,
NEDD9, RELA, AKT1, RBBP7, EIF4ENIF1, PRDM4, SECISBP2L, TRIM35, YY1, NF1, CTDSP2, SRC, PIAS3, JUNB, WWP2, RUNX1, SKI, GIT2, RRAS2, RAB11FIP5, SETD2, CAMK2G, ZBTB3, PLG, RPL4,
FOXO1, PRTN3, MYOCD, GSC, MFN2, SKOR2, SMAD1, OPA1, GMEB1, MAPK1, C1orf116, UBQLN4, RGS3, LEFTY2, ZCCHC14, STUB1, CFH, DDX3X, EP300, ITGB4, SNW1, NEDD4, YTHDF2, MYOD1, PLAGL1,
SMAD5, HSPA4, PSPC1, RNF111, HOXC11, CITED1, CSH2, SLC25A12, SMURF2, BMP3, NCOA1, SNRNP70, ISL1, PARD3, GGA1, RANBP9, SAP30, ELAC2, PTPN6, PAX6, MDM4, CREBBP, BAG3, NCOA3, MCM3AP,
AHSG, MSTN, GRIP1, SPTBN1, GDF1, MYO5B, BRCA1, PAEP, KAT2B, TP73, ATF3, TGFBR2, AR, PPP2R1A, NOTCH1, XRCC6, RANBP3, FOXM1, ZDHHC4, MAPK14, TPM3, ACVRL1, NEDD4L, GDF5, PARP1,
TP63, DNAJA2, PRKAR1B, ZFYVE9, CCNT1, FOXH1, NFYC, RASD2, PIAS4, MED6, IL37, NODAL, WWP1, ZMYM2, RIN1, HIPK2, ZNF329, SMAD9, KANSL1, BMP7, GDF6, CPSF7, BMP8A, UBA52, CTDSP1,
KAT2A, MECOM, NHSL3, TCP1, PLAG1, DDX5, UCHL5, RAB38, ZNF8, ERBIN, PPM1A, GDF15, SMURF1, DDX4, FLNA, HDAC3, TSC2, BPTF, KMT2B, E2F5, TMED1, ACVR1B, ITCH, IRF7, ATXN2L,
APP, GDF7, FHL3, JPH3, FOXO4, TFE3, PIK3CA, ANAPC10, MYD88, MED24, INHBB, RIT1, KDM2A, SUV39H1, SOX9, USP9X, ZEB1, SH2D2A, CHD8, GSK3B, PAPPA, ACVR2A, SMARCC1, VDR, TLL2,
RPA1, DGKA, JUN, CBL, DOCK9, BMP10, INHBA, LEF1, SLC25A6, BMPR1A, PSMD11, E2F4, MAP3K7, TGFBR1, PPP1R12C, NFIC, VIM, SACK1G, SNIP1, GTF2IRD1, IRS1, SMAD4, TP53, ETS1, KLF5,
ZMIZ1, MBD1, MED15, SMAD7, HIVEP1, OTUB1, SMARCC2, ESR1, MAFK, CDK2, RASL12, RPL3, KDM5C, RPLP0, ACVR2B, PCID2, LMNA, RCVRN, BTRC, CHRD, KRT10, WRNIP1, NCOA6, GDF9, YAP1,
GRB2, KDM6B, MAX, EPAS1, PIN1, UBE2D1, AXIN1, CCNC, SVEP1, RBX1, TGM2, ANK3, GDF3, S100A4, BMP4, SQOR, DAB2, SLC25A3, CDC25A, PPP2R2D, KPNB1, HMGA2, HDAC5, AGL, TGIF1,
FBXO3, CTDSPL, STRAP, ACVR1, CHUK, PARP4, TRIM62, DRAP1, PML, CFDP1, PCDH1, INHBC, LRCH1, NOTCH4, CXXC5, PARD3B, MAP2K3, LEFTY1, CEBPD, NCOR1, CORO1A, MTCH1, TFDP1, KRT2, SLC25A5,
GDF10, WEE1, SMAD2, CYP11A1, DHX8, TDP2, CEBPB, PEX6, SERTAD1, ARHGEF6, SAP130, CCT6A, SQSTM1, GDF11, FHL2, FBLN1, TGFB2, SKIL, NUP214, HDAC1, SIN3B, HEYL, SREBF2, RUNX3, ST6GALNAC2,
MTF2, CDK8, TGFB3, PITX2, GDF2, CEBPA, SIN3A, FLI1, INHBE, DDX3Y, UBE2D3, SMARCA4, BUB3, SAP18, DYRK1A, CSNK1D, HDAC8, TGIF2, CDK4, ATF2, MAPK8, ACTB, PJA1, FOXG1, DNAJB5,
NHERF2, BMP6, HP, BMPR1B, PAX8, CRIPTO, FHL1, ZNF83, JPH1, PIAS2, SF3A1, TGFB1, SKP1, NR4A1, GLI3, MTMR4, FOS, RUNX2, LBP, USP7, SP1, RGCC, CAD, MRTFA, NEDD8,
DACH1, DVL2, MAPK9, CUL1, YBX1, EBI3, ZBTB16, ARHGEF7, ZNF251, UBC, BMP2, TF, CFC1, BMP5, BMP15, VAV2, DNAJB4, ZMYND11, NUP153, RBL1, CFLAR, AATF, FOXL2, TANK, TSC22D4,
FKBP1A, ZEB2, DCAF7, CCNT2, ZC3H12A, HIF1A, SS18L1, CLASRP, CDC27, EPB41L5, AXIN2, EID2, PRKAR2A, PABPC1, DROSHA, BACH1, PITX1, PRDM16, PROX1, TOB1, HNRNPK, AMHR2, HSPA1B, U2AF2, MAPK3,
IL36RN, ARID1A, RIOK2, VSIR, FOSB, CDK9, JUND, TCF12, KPNA2, HDAC4, RARG, TRIB3, EPB41, SIK3, CTCF, TRIM33, CTNNB1, HNF4A, TGFB1I1, NR3C1, TLL1, SMAD6, ACVR1C, HGS, HSPA8,
BMP8B, RNF31, ESR2, CDC16, SF3B2, RBBP4

Set: SMAD3
SMAD family member 3. The protein encoded by this gene belongs to the SMAD, a family of proteins similar to the gene products of the Drosophila gene 'mothers against decapentaplegic' (Mad) and the C. elegans gene Sma. SMAD proteins are signal transducers and transcriptional modulators that mediate multiple signaling pathways. This protein functions as a transcriptional modulator activated by transforming growth factor-beta and is thought to play a role in the regulation of carcinogenesis. [provided by RefSeq, Apr 2009] (NCBI Entrez Gene Database, 4088)
Link: http://www.ncbi.nlm.nih.gov/gene/4088
